virR
Caenorhabditis elegans, Alliance of Genome Resources curated wild-type expression

Intestino-rectal valve

Identifier: WBbt:0004510
Parent terms: is a rectal valve cell

Genes expressed here (37):
- cgt-3 (Ceramide glucosyltransferase 3): (Nematoda Life Stage, in situ reporter) PMID:19240113
- cgt-1 (Ceramide glucosyltransferase 1): (Nematoda Life Stage, in situ reporter) PMID:19240113
- inx-17 (Innexin-17): (Nematoda Life Stage, in situ reporter) PMID:19621339
- nhr-208 (Nuclear Hormone Receptor family): (Nematoda Life Stage, in situ reporter) PMID:20460175
- inx-6 (Innexin-6): (Nematoda Life Stage, in situ reporter) PMID:19621339
- ipla-1 (Intracellular phospholipase A1): (Nematoda Life Stage, immunohistochemistry) PMID:18497747
- pdf-2 (Pigment dispersing factor homolog pdf-2): (Nematoda Life Stage, in situ reporter) PMID:19686386
- C14A4.12 (Phosphatidylinositol-glycan biosynthesis class W protein): (Nematoda Life Stage, in situ reporter) PMID:11997343
- pdf-1 (Pigment dispersing factor homolog pdf-1): (Nematoda Life Stage, in situ reporter) PMID:19686386
- nhr-207 (Nuclear receptor): (Nematoda Life Stage, in situ reporter) PMID:17244357; (Nematoda Life Stage, in situ reporter) PMID:20460175
- mrp-1 (ABC-type glutathione-S-conjugate transporter): (Nematoda Life Stage, in situ reporter) PMID:8947035; (Nematoda Life Stage, in situ reporter) PMID:15983401
- apl-1 (Amyloid-beta-like protein): (Nematoda Life Stage, in situ reporter) PMID:20862215
- lec-8 (putative galaptin lec-8): (Nematoda Life Stage, in situ reporter) PMID:19635802
- inx-20 (Innexin): (Nematoda Life Stage, in situ reporter) PMID:19621339
- cdf-1 (Cation diffusion facilitator family protein 1;Zinc transporter 1): (Nematoda Life Stage, in situ reporter) PMID:12015965
- nud-2 (Protein nud-2): (Nematoda Life Stage, in situ reporter) PMID:11997343
- hsp-43 (SHSP domain-containing protein): (Nematoda Life Stage, immunohistochemistry) PMID:10880338
- fut-1 (Alpha-(1,3)-fucosyltransferase fut-1): (Nematoda Life Stage, in situ reporter) PMID:17369288
- wrt-5 (Warthog protein 5): (Nematoda Life Stage, in situ reporter) PMID:10523520
- F55G1.6 (RING-CH-type domain-containing protein): (Nematoda Life Stage, in situ reporter) PMID:11997343
- dyn-1 (Dynamin): (Nematoda Life Stage, in situ reporter) PMID:9294229
- nhr-153 (Nuclear hormone receptor family member nhr-153): (Nematoda Life Stage, in situ reporter) PMID:20460175
- nhr-67 (Nuclear hormone receptor family member nhr-67): (Nematoda Life Stage, in situ reporter) PMID:19641012
- tlp-1 (Zinc finger protein tlp-1): (Nematoda Life Stage, in situ reporter) PMID:17244357
- nhr-154 (Nuclear hormone receptor family member nhr-154): (Nematoda Life Stage, in situ reporter) PMID:20460175
- num-1 (Numb-related protein 1;PID domain-containing protein): (Nematoda Life Stage, in situ reporter) PMID:11134024
- R09A8.5 (Protein TEX261): (Nematoda Life Stage, in situ reporter) PMID:11997343
- R12C12.6 (TMEM9 protein;Transmembrane protein 9): (Nematoda Life Stage, in situ reporter) PMID:11997343
- elt-3 (Transcription factor elt-3): (Nematoda Life Stage, in situ reporter) PMID:18662544; (Nematoda Life Stage, immunohistochemistry) PMID:10191044
- ipla-7 (PNPLA domain-containing protein): (Nematoda Life Stage, in situ reporter) PMID:11997343
- inx-11 (Innexin;Innexin-11): (Nematoda Life Stage, in situ reporter) PMID:19621339
- pcs-1 (Glutathione gamma-glutamylcysteinyltransferase): (Nematoda Life Stage, in situ reporter) PMID:11997343
- H10E21.1 (Transposase): (Nematoda Life Stage, in situ reporter) PMID:11997343
- nhx-8 (Sodium/hydrogen exchanger): (Nematoda Life Stage, in situ reporter) PMID:12021279
- fkh-9 (Forkhead transcription factor fkh-9): (Nematoda Life Stage, in situ reporter) PMID:12568714
- pha-4 (Defective pharyngeal development protein 4): (Nematoda Life Stage, immunohistochemistry) PMID:9649499; (Nematoda Life Stage, in situ reporter) PMID:18587405
- tmem-184 (Transmembrane protein 184B): (Nematoda Life Stage, in situ reporter) PMID:11997343
